Gene set: Microform holoprosencephaly ORPHA:280200
Species: Homo sapiens
Database: Enrichr library Orphanet Augmented 2021
Set type: genes associated with a disease
Resource: http://www.orphadata.org/

Genes (114):
ROR1 ZNF423 ZIC5 SOX3 ADAMTS7 CACHD1 NES MEX3A FERMT2 PHF21B SH3PXD2B AMOTL2 CDON TRABD2B HCN4 SEMA5B PCDH18 OTX2 ZIC2 CRIPTO PTPN21 ENAH SFRP1 SALL3 NKAIN1
IGDCC4 FIGN SIX3 YAP1 GLI2 CRMP1 NLGN2 TENM3 GYG2 ART5 BMPR1A PCDHB15 MSI1 GLI3 IGFBPL1 PCGF2 CRABP1 DLL1 MARK1 RBFOX2 PKDCC PRTG LRP4 BOC ALDH7A1
FOXH1 C2CD4C MAGEL2 EFNB3 PTPRG NODAL TBC1D16 DPYSL3 EMILIN3 RCOR2 SALL1 KIRREL1 TUBB2B LINGO1 NINL FZD7 PODXL SLC7A3 HES3 TCF7L1 GAS1 ZNF462 MID1 ADGRL2 RND2
SUFU TMEFF1 PTCH1 TGIF1 FKBP10 FGF8 COL2A1 NXN IL17RD FGD1 MFAP2 PCDHB2 FAT1 COL26A1 MAGI1 ANTXR1 SMO DISP1 AADAT MEIS3 ZIC3 RIMS4 TEAD2 SHH ZNRF3
DAB2IP GPR161 IGDCC3 FRAS1 TEAD1 FGFR1 GFPT2 SALL4 NOTCH3 OBSL1 CLDN6 SPSB4 FBN3 NUAK1
